monoterpenoid metabolic process (GO:0016098)
Rattus norvegicus, miEAA, GO Annotations indirect mature

microRNAs (2):
rno-miR-132-3p, rno-miR-212-3p
